# GAR1

Organism: Homo sapiens
Source: Enrichr library BioPlex 2017
Set type: proteins that physically interact with the named protein or belong to its complex
Resource: http://bioplex.hms.harvard.edu/

Genes (20):
- CLNS1A (chloride nucleotide-sensitive channel 1A)
- COPRS (coordinator of PRMT5 and differentiation stimulator)
- DKC1 (dyskerin pseudouridine synthase 1)
- GEMIN5 (gem nuclear organelle associated protein 5)
- GPATCH4 (G-patch domain containing 4 (gene/pseudogene))
- GSTA1 (glutathione S-transferase alpha 1)
- H1-4 (H1.4 linker histone, cluster member)
- MAK16 (MAK16 homolog)
- NOP10 (NOP10 ribonucleoprotein)
- PRDM5 (PR/SET domain 5)
- PRMT5 (protein arginine methyltransferase 5)
- RIOK1 (RIO kinase 1)
- RPL37A (ribosomal protein L37a)
- SHQ1 (SHQ1, H/ACA ribonucleoprotein assembly factor)
- SNRNP70 (small nuclear ribonucleoprotein U1 subunit 70)
- SYNCRIP (synaptotagmin binding cytoplasmic RNA interacting protein)
- TRA2A (transformer 2 alpha homolog)
- WDR46 (WD repeat domain 46)
- WRAP53 (WD repeat containing antisense to TP53)
- ZCRB1 (zinc finger CCHC-type and RNA binding motif containing 1)
